# ZNF439 (zinc finger protein 439)

Organism: Homo sapiens
Source: ChEA3, Enrichr query co-occurrence library
Content: the 300 genes that most often appear with the factor in gene lists submitted for enrichment analysis

Co-occurring genes (297):
EGR1, SMIM29, NCOA3, ZNF844, ZNF253, PXDN, ZNF700, HOOK2, ZNF415, FOS, PAG1, TXNIP, AURKB, ZNF91, ZNF43, BCL11A, CXCL10, COLEC11, ZNF93, ZNF610, ZNF117, ZNF83, DDIT4, ZNF69, FGFR1,
ZNF441, CXCR4, ZNF440, ZNF506, ZNF528, ZNF737, ABCB1, SORL1, HHAT, PCDHB16, ZNF667, LRIG1, CCND2, ARRDC4, ZNF626, ZFP3, ARID5B, IFI44L, BHLHE40, THBS1, RASSF2, ZNF493, COL5A1, RHOB, ZBTB20,
NREP, ID3, AUTS2, ARRDC3, DUSP6, ANXA1, CPA4, SYTL2, DLEC1, BTG2, RIPOR2, BACH2, ID2, ZEB2, PIGU, SGK1, TCF7L2, SAMD9, ZNF347, GDF15, ZNF320, SGK3, RGS2, SOX4, IL7R,
HOOK1, KLF4, MX1, CYP1B1, ZNF85, SERPINB8, ARHGEF3, ZNF606, PTP4A3, JUN, VCAN, ID1, ABCA1, XAF1, NEDD9, TRIM22, ZNF491, ZNF136, ZNF600, ITM2C, EFNA2, BCL2, IFI44, SSBP2, TP53INP1,
HECA, TNFSF10, CADPS2, CCR7, CXCL8, ZNF471, AFF3, ZSCAN18, IFIT1, ZNF788P, CDKN1A, CA2, IGFBP3, IFI6, NR4A2, DPP4, PKIB, GNPDA1, ZNF14, ZNF763, PRKCSH, PLAG1, PCDH9, ZNF160, ZNF254,
ZNF559, ZNF682, ATF3, KIT, ZFP14, ADM, MEF2C, ZNF300, ZNF266, ATOSA, PLPPR3, CPAMD8, IFIT3, ZNF107, ZNF486, SULF2, LGALS13, BTG1, JUNB, VIM, GASK1B, IFITM1, CCN2, TOX, LEF1,
VSIG2, BST2, ZMAT1, ZNF248, EPHA4, SLC2A3, QPCT, ZNF793, PDPK1, ALCAM, ZNF594, ZNF404, SYT11, EFNB2, ETS1, IFIT2, SELL, EFNA1, CD69, NFIX, ZFP62, CCL2, NELL2, TRAF5, SESN3,
NEGR1, DPYSL2, SOCS2, MYLIP, PMAIP1, PCSK5, ZNF563, ZNF681, BCL6, DUSP5, ZNF772, ZNF443, PTGS2, GBP2, PDE4B, PROM1, ZNF711, PHLDA1, AHR, SELENOP, ZNF615, MEST, MLF2, PIK3IP1, ADAMTS1,
ZNF429, ZNF568, ZNF135, SERPINF1, SLC40A1, IGFBP5, MRTFA, SAMD9L, XK, ARHGAP42, OAS1, ATP1B1, H2BC21, KCTD12, LCOR, AKR1C3, ZNF302, ZNF823, DDR2, MGAT4A, LMO2, GBP3, TSC22D3, LRRN3, CREBRF,
MME, FZD9, POLR1G, ZFP82, DUSP4, CFH, GPRASP1, PLEKHG1, NFKBIZ, SATB1, ZNF558, ZNF680, ST8SIA4, TSPAN5, VAV3, ZNF260, PKN1, RORA, FADS1, RNF125, AHNAK, RASD1, DUSP10, RRAGD, MT2A,
TRANK1, DUSP12, DPYSL3, ALDH1A1, DOCK10, GBP1, PCDHGA5, TRIB2, MTSS1, CEBPD, ZNF141, ZNF354C, S1PR1, LPAR1, FOXP1, SLC7A5, MAML2, TAGLN, SRGN, CLK4, ZNF608, FMO4, PTGER4, TSPYL5, KLHL24,
GATD3, LONP1, CEP85L, SERPINE1, RALGPS2, TENT5C, CADM1, CYFIP2, DAB2, RSRP1, IL32, CD44, CLEC2D, TSPAN2, ARHGDIB, SIPA1L2, TIMP3, EPSTI1, ACTA2, ZNF433, PKIA, NFIA
